Organism: Homo sapiens
Source: Enrichr library Rare Diseases AutoRIF ARCHS4 Predictions
Set type: genes associated with a disease
Resource: https://amp.pharm.mssm.edu/geneshot/

Genes (200):
A1CF, AADAC, ABCB11, ABCB4, ABCG8, ACADS, ACE2, ACOT12, ACOX2, ACSL5, ACSM5, ACY1, ADH1A, ADH1C, ADH4, ADH6, ADI1, AFM, AGPAT2, AGXT, AGXT2, AKR1C4, AKR7A3, ALDH4A1, ALDOB,
ANG, ANGPTL3, ANPEP, AOC1, AOX1, APOA4, APOA5, APOC1, APOC2, APOC3, APOC4-APOC2, ARG1, ASL, BAAT, BHMT2, BTNL3, C1orf115, C1S, C3P1, C4A, C4B, C4BPA, C6, C8A, C8B,
C9, CCL15-CCL14, CDHR2, CDHR5, CES2, CFB, CFH, CFHR1, CFHR2, CFHR3, CFHR4, CFHR5, CLRN3, CPB2, CREB3L3, CYP2C18, CYP2C8, CYP2C9, CYP2D6, CYP2E1, CYP2J2, CYP4A11, CYP4A22, CYP4F12, CYP4F2,
CYP8B1, DGAT1, DHRS11, DPEP1, DPYS, ENPEP, ENTPD5, ENTPD8, EPHX1, EPS8L3, ESRRA, F12, F13B, F9, FGA, FGB, FGL1, FMO3, FTCD, FURIN, G6PC1, GBA3, GJB1, GLYCTK, GNA11,
GPT, GUCA2A, GUCY2C, GYS2, H6PD, HAO1, HAO2, HGD, HKDC1, HNF4A, HPD, HPGD, HPR, HPX, HRG, HSD17B6, INHBC, ITIH1, ITIH4, KHK, KNG1, LGALS4, MAOA, MAT1A, MBL2,
MEP1A, MGAT4B, MISP, MOGAT2, MTARC2, MTND4P20, MTTP, MYO1A, NAT2, NHERF4, NR1H4, NR1I2, NUCB1, ORM1, ORM2, OTC, PBLD, PC, PCK1, PCK2, PHGR1, PLCB3, PLG, PLGLB2, PON1,
POR, PRAP1, REEP6, RETSAT, RP11-400G3.5, RP4-608O15.3, RP5-966M1.6, SAA4, SDCBP2, SEC16B, SELENOP, SEPHS2, SERPINA1, SERPINA4, SERPINC1, SHMT1, SLC13A2, SLC17A4, SLC22A1, SLC22A7, SLC23A1, SLC25A47, SLC28A1, SLC2A2, SLC39A5,
SLC46A3, SLC6A19, SLCO1B1, SUCLG2, SULT2A1, TAT, TDO2, TMBIM1, TMEM176A, TMEM82, TMIGD1, TMPRSS6, TMT1A, TSPAN8, TST, UGT1A1, UGT1A3, UGT1A4, UGT2B4, UGT2B7, UROC1, VNN1, VTN, XPNPEP2, ZDHHC5

Gene list: Pulmonaryatresia intact ventricular septum
